Organism: Mus musculus
Source: Gene Ontology annotations
Aspect: biological process
Evidence codes: IBA biological aspect of ancestor; IDA direct assay; IEA electronic annotation; IMP mutant phenotype; ISO sequence orthology; ISS sequence or structural similarity

Genes annotated directly (19):
- Bcl2 (B cell leukemia/lymphoma 2): acts upstream of or within, IMP PMID:12855558
- Aldh2 (aldehyde dehydrogenase 2, mitochondrial): involved in, ISO
- Diablo (diablo, IAP-binding mitochondrial protein): acts upstream of or within, IDA PMID:16085184 | involved in, IBA
- Arl6ip5 (ADP-ribosylation factor-like 6 interacting protein 5): involved in, IEA; ISO
- Gskip (GSK3B interacting protein): involved in, ISS; IEA; ISO
- Cyp1b1 (cytochrome P450, family 1, subfamily b, polypeptide 1): involved in, IMP PMID:23568032; IMP PMID:23979599
- Melk (maternal embryonic leucine zipper kinase): acts upstream of or within, IDA PMID:18948261
- Sod2 (superoxide dismutase 2, mitochondrial): acts upstream of or within, IMP PMID:15642323
- Pdk1 (pyruvate dehydrogenase kinase, isoenzyme 1): involved in, ISS; IEA; ISO
- Mapt (microtubule-associated protein tau): involved in, ISO
- Stk24 (serine/threonine kinase 24): involved in, ISS; IEA; ISO
- Rnf7 (ring finger protein 7): acts upstream of or within, IDA PMID:10082581
- Cuedc2 (CUE domain containing 2): acts upstream of or within, IMP (occurs in cardiac muscle cell) PMID:27286733
- Map3k5 (mitogen-activated protein kinase kinase kinase 5): acts upstream of or within, IDA PMID:18948261 | involved in, IBA; IEA; ISO
- Jak2 (Janus kinase 2): involved in, ISS; ISO; IEA
- Gpx1 (glutathione peroxidase 1): acts upstream of or within, IMP PMID:11562367; IMP PMID:15663476
- Zfp622 (zinc finger protein 622): involved in, IEA; ISO
- Uaca (uveal autoantigen with coiled-coil domains and ankyrin repeats): acts upstream of or within, IMP (occurs in fibroblast) PMID:15271982 | involved in, IBA
- Pml (promyelocytic leukemia): acts upstream of or within, IMP PMID:21030605

Further genes annotated to more specific terms (4):
Daxx, Stk25, Map2k4, Pdcd10

GO term: intrinsic apoptotic signaling pathway in response to oxidative stress
The series of molecular signals in which an intracellular signal is conveyed to trigger the apoptotic death of a cell. The pathway is induced in response to oxidative stress, a state often resulting from exposure to high levels of reactive oxygen species, and ends when the execution phase of apoptosis is triggered.
Identifier: GO:0008631
Synonyms: oxidative stress-induced intrinsic apoptotic signaling pathway
Parent terms: is a intrinsic apoptotic signaling pathway
Child terms with annotated genes: neuron intrinsic apoptotic signaling pathway in response to oxidative stress (2); intrinsic apoptotic signaling pathway in response to hydrogen peroxide (3)
